Organism: Mus musculus
Source: miEAA, GO Annotations indirect mature

microRNAs (4):
- mmu-miR-190a-5p
- mmu-miR-205-5p
- mmu-miR-712-5p
- mmu-miR-7b-5p

microRNA set: cAMP metabolic process (GO:0046058)
